# fibrillar center

Organism: Sus scrofa
Source: Gene Ontology annotations
Aspect: cellular component
Evidence codes: IBA biological aspect of ancestor; IEA electronic annotation

A structure found most metazoan nucleoli, but not usually found in lower eukaryotes; surrounded by the dense fibrillar component; the zone of transcription from multiple copies of the pre-rRNA genes is in the border region between these two structures.

Genes annotated directly (1):
- TAF1C (TATA-box binding protein associated factor, RNA polymerase I subunit C): is active in, IBA | located in, IEA

Genes annotated directly: located in, IEA (87):
CEMIP TAF4B POLR1C DEAF1 TIAM2 HEATR1 NOP56 GTF3C3 USP44 TTF1 NUAK1 SESN1 WDR43 HOXB5 EN2 AKNA CASP6 THYN1 SMARCB1 KLF6 SAP30L CNTNAP5 MUS81 ORC6 POLR1G
POLR2F STOX1 POLR2K INO80C MLLT1 BNC2 BCL9L RGS22 AFF4 FBL APEX2 UTP4 PPARA LEO1 SMARCA4 ESRRA IP6K2 NOP58 DEPDC1 TRAF4 SMUG1 POLR1E SMARCA5 URB1 UTP15
FKBP6 NOP53 PSPC1 FOXJ2 DKC1 DCAF1 DSN1 POLR1H PARP1 EXOSC8 RAE1 PAK6 ZNF174 COIL FOXA1 TCOF1 CAMK4 POLR1F IP6K1 WDR33 CDCA7L CDK7 GAR1 ZNF112 NONO
POLR1A RPL21 SMAD7 KDM4A NFKBIE RNMT NHEJ1 FBLL1 TRIM41 NFIB ATF6 NOLC1

Identifier: GO:0001650
Synonyms: fibrillar centre
Parent terms: is a cellular anatomical structure; part of nucleolus
